Organism: Homo sapiens
Source: Probes & Drugs

Targets (6):
- LIPG (lipase G, endothelial type): biochemical pActivity 6.7
- TGR: biochemical pActivity 4.45
- KDM4E (lysine demethylase 4E): biochemical pActivity 4.5
- RORC (RAR related orphan receptor C): biochemical pActivity 4.45
- LPL (lipoprotein lipase): biochemical pActivity 6.89
- MAPT (microtubule associated protein tau): biochemical pActivity 4.7

Compound: PD119447
